Organism: Danio rerio
Source: ZFIN single-gene phenotypes, by affected structure or process
Aspect: biological process

Genes whose perturbation gives this phenotype (12):
- camk2g1 (calcium/calmodulin dependent protein kinase II gamma 1): (process quality) WT + MO1-camk2g1 ZDB-PUB-180418-5
- hdac5 (histone deacetylase 5): (process quality) WT + MO4-hdac5 ZDB-PUB-180418-5
- anks3 (ankyrin repeat and sterile alpha motif domain containing 3): (decreased process quality) li1Tg + MO2-anks3 ZDB-PUB-150212-1; (decreased process quality) li1Tg + MO1-anks3 ZDB-PUB-150212-1
- ezrb (ezrin b): (decreased process quality) TU + MO2-ezrb ZDB-PUB-160713-11
- rac1b (Rac family small GTPase 1b): (decreased process quality) li1Tg + MO1-rac1b ZDB-PUB-141218-8
- pkd2 (polycystic kidney disease 2): (decreased process quality) WT + MO3-pkd2 ZDB-PUB-170805-18; (decreased process quality) li1Tg + MO3-pkd2 ZDB-PUB-170805-18
- inpp5e (inositol polyphosphate-5-phosphatase E): (decreased process quality) TU + MO1-inpp5e ZDB-PUB-160713-11; (decreased process quality) inpp5e<tju62/tju62> ZDB-PUB-160713-11
- pdx1 (pancreatic and duodenal homeobox 1): (decreased process quality) li1Tg + MO1-pdx1 ZDB-PUB-161117-3
- wt1a (WT1 transcription factor a): (disrupted) WT + MO1-wt1a ZDB-PUB-030408-12
- septin15 (septin 15): (decreased process quality) WT + MO2-septin15 ZDB-PUB-140410-21; (decreased process quality) WT + MO1-septin15 ZDB-PUB-140410-21
- tsc1a (TSC complex subunit 1a): (decreased process quality) li1Tg + MO1-tsc1a ZDB-PUB-170805-18
- elmo1 (engulfment and cell motility 1 (ced-12 homolog, C. elegans)): (decreased process quality) li1Tg + CRISPR1-elmo1 ZDB-PUB-161117-3

Further genes annotated to more specific terms (7):
efhc2, fn1a, llgl2, prkci, sim1a, stx16, yap1

Phenotype: pronephros morphogenesis
The process in which the anatomical structures of the pronephros are generated and organized. In mammals, the pronephros is the first of the three embryonic kidneys to be established and exists only transiently. In lower vertebrates such as fish and amphibia, the pronephros is the fully functional embryonic kidney and is indispensable for larval life.
Identifier: GO:0072114
Synonyms: pronephric kidney morphogenesis
Parent terms: is a kidney morphogenesis; part of pronephros development
Child terms with annotated genes: pronephric nephron morphogenesis (4); pronephric duct morphogenesis (3)
